gamma-aminobutyric acid secretion, neurotransmission
Sus scrofa, Gene Ontology annotations

The regulated release of gamma-aminobutyric acid by a cell, in which the gamma-aminobutyric acid acts as a neurotransmitter.

Identifier: GO:0061534
Parent terms: is a neurotransmitter secretion; is a gamma-aminobutyric acid secretion; part of synaptic transmission, GABAergic
Aspect: biological process
Evidence codes: IEA electronic annotation; ISS sequence or structural similarity

Genes annotated directly (1):
- BEST1 (bestrophin 1): involved in, IEA; ISS
